Organism: Homo sapiens
Source: DisGeNET, all sources
Class: Disease or Syndrome

Score 0.3 or more (2):
- SLC12A3 (solute carrier family 12 member 3)
- CLCNKB (chloride voltage-gated channel Kb)

Score 0.1 to 0.3 (2):
- STK39 (serine/threonine kinase 39)
- WNK4 (WNK lysine deficient protein kinase 4)

Score below 0.1, mostly text-mined (22):
REN, KCNJ1, TSC1, TESC, AGT, PTH, ACTB, CASR, DBP, DMD, PPP1R12A, NOS3, PTGS2, PVALB, RGS2, SCN5A, SLC12A1, BEST1, CABIN1, TRPV5, IGAN1, ARHGEF25

Disease: Gitelman Syndrome
UMLS: C0268450
